Jeune Thoracic Dystrophy
Homo sapiens, Harmonizome dataset DisGeNET Gene-Disease Associations

Link: https://www.disgenet.org/browser/0/1/0/C0265275
Set type: disease
Association: gene-disease associations curated from genetic association studies
Measurement: genetic association by data aggregation from genome-wide association and other genetic association studies

Genes (27):
- CEP120 (centrosomal protein 120)
- CFAP410 (cilia and flagella associated protein 410)
- CSPP1 (centrosome and spindle pole associated protein 1)
- DYNC2H1 (dynein cytoplasmic 2 heavy chain 1)
- DYNC2I1 (dynein 2 intermediate chain 1)
- DYNC2I2 (dynein 2 intermediate chain 2)
- DYNC2LI1 (dynein cytoplasmic 2 light intermediate chain 1)
- DYNLT2B (dynein light chain Tctex-type 2B)
- EVC2 (EvC ciliary complex subunit 2)
- FLVCR1 (FLVCR choline and heme transporter 1)
- IFT140 (intraflagellar transport 140)
- IFT172 (intraflagellar transport 172)
- IFT54 (intraflagellar transport 54)
- IFT80 (intraflagellar transport 80)
- IFT81 (intraflagellar transport 81)
- IMMT (inner membrane mitochondrial protein)
- KIAA0586 (KIAA0586)
- KIAA0753 (KIAA0753)
- LBR (lamin B receptor)
- MATN3 (matrilin 3)
- RNF111 (ring finger protein 111)
- SLTM (SAFB like transcription modulator)
- SMARCAD1 (SNF2 related chromatin remodeling ATPase with DExD box 1)
- TTC21B (tetratricopeptide repeat domain 21B)
- UCN2 (urocortin 2)
- WDR19 (WD repeat domain 19)
- WDR35 (WD repeat domain 35)
